Organism: Danio rerio
Source: Gene Ontology annotations
Aspect: biological process
Evidence codes: IBA biological aspect of ancestor

Genes annotated directly (1):
- wdr75 (WD repeat domain 75): involved in, IBA

GO term: positive regulation of rRNA processing
Any process that activates or increases the frequency, rate or extent of rRNA processing.
Identifier: GO:2000234
Parent terms: is a positive regulation of RNA metabolic process; is a regulation of rRNA processing
Regulates: positively regulates rRNA processing
